# Mouse 350 L6b CTX

Organism: Mus musculus
Source: Enrichr library Allen Brain Atlas 10x scRNA 2021
Set type: marker genes of a cell type
Resource: https://portal.brain-map.org/

Up-regulated or higher (133):
- 4833439L19Rik (RIKEN cDNA 4833439L19 gene)
- 4930590L20Rik (RIKEN cDNA 4930590L20 gene)
- Adgrg6 (adhesion G protein-coupled receptor G6)
- Adk (adenosine kinase)
- Adra2a (adrenergic receptor, alpha 2a)
- Ankhd1 (ankyrin repeat and KH domain containing 1)
- Antxr1 (anthrax toxin receptor 1)
- Arhgef3 (Rho guanine nucleotide exchange factor 3)
- Arid4a (AT-rich interaction domain 4A)
- Arrb1 (arrestin, beta 1)
- Asxl3 (ASXL transcriptional regulator 3)
- Atxn7l1 (ataxin 7-like 1)
- B3glct (beta-3-glucosyltransferase)
- C1qtnf4 (C1q and tumor necrosis factor related protein 4)
- Cckbr (cholecystokinin B receptor)
- Cd164 (CD164 antigen)
- Cdadc1 (cytidine and dCMP deaminase domain containing 1)
- Cdh18 (cadherin 18)
- Cdh24 (cadherin-like 24)
- Cdipt (CDP-diacylglycerol--inositol 3-phosphatidyltransferase)
- Cep112 (centrosomal protein 112)
- Cfap418 (cilia and flagella associated protein 418)
- Chga (chromogranin A)
- Chrna4 (cholinergic receptor, nicotinic, alpha polypeptide 4)
- Cib2 (calcium and integrin binding family member 2)
- Cldnd1 (claudin domain containing 1)
- Cpox (coproporphyrinogen oxidase)
- Csgalnact1 (chondroitin sulfate N-acetylgalactosaminyltransferase 1)
- Csnk2a2 (casein kinase 2, alpha prime polypeptide)
- Cyb5a (cytochrome b5 type A (microsomal))
- D130043K22Rik (RIKEN cDNA D130043K22 gene)
- Ddhd2 (DDHD domain containing 2)
- Ddx3y (DEAD box helicase 3, Y-linked)
- Dhcr24 (24-dehydrocholesterol reductase)
- Dip2a (disco interacting protein 2 homolog A)
- Dlg3 (discs large MAGUK scaffold protein 3)
- Dlg5 (discs large MAGUK scaffold protein 5)
- Drd1 (dopamine receptor D1)
- Dtnbos
- Dyrk1a (dual-specificity tyrosine phosphorylation regulated kinase 1a)
- Epop (elongin BC and polycomb repressive complex 2 associated protein)
- Fam124a (family with sequence similarity 124, member A)
- Fam163b (family with sequence similarity 163, member B)
- Fbxl7 (F-box and leucine-rich repeat protein 7)
- Focad (focadhesin)
- Gab2 (growth factor receptor bound protein 2-associated protein 2)
- Gfra4 (glial cell line derived neurotrophic factor family receptor alpha 4)
- Glmn (glomulin, FKBP associated protein)
- Glra2 (glycine receptor, alpha 2 subunit)
- Glt1d1 (glycosyltransferase 1 domain containing 1)
- Gm11417
- Gm11418 (predicted gene 11418)
- Gm27032 (predicted gene, 27032)
- Gng12 (guanine nucleotide binding protein (G protein), gamma 12)
- Grk2 (G protein-coupled receptor kinase 2)
- Heca (hdc homolog, cell cycle regulator)
- Herc4 (hect domain and RLD 4)
- Hipk2 (homeodomain interacting protein kinase 2)
- Hivep1 (human immunodeficiency virus type I enhancer binding protein 1)
- Hnrnpll (heterogeneous nuclear ribonucleoprotein L-like)
- Hsdl1 (hydroxysteroid dehydrogenase like 1)
- Ift57 (intraflagellar transport 57)
- Igfbp5 (insulin-like growth factor binding protein 5)
- Inpp4b (inositol polyphosphate-4-phosphatase, type II)
- Inpp5a (inositol polyphosphate-5-phosphatase A)
- Irf2bpl (interferon regulatory factor 2 binding protein-like)
- Jup (junction plakoglobin)
- Kantr (Kdm5c adjacent non-coding transcript)
- Klhl24 (kelch-like 24)
- Ltap1 (lipid transport auxiliary protein 1)
- Lysmd2 (LysM, putative peptidoglycan-binding, domain containing 2)
- Map3k10 (mitogen-activated protein kinase kinase kinase 10)
- Mark1 (MAP/microtubule affinity regulating kinase 1)
- Mboat2 (membrane bound O-acyltransferase domain containing 2)
- Mecr (mitochondrial trans-2-enoyl-CoA reductase)
- Meis3 (Meis homeobox 3)
- Mphosph9 (M-phase phosphoprotein 9)
- Mpi (mannose phosphate isomerase)
- Mpv17l (Mpv17 transgene, kidney disease mutant-like)
- N4bp2l1 (NEDD4 binding protein 2-like 1)
- Nampt (nicotinamide phosphoribosyltransferase)
- Nhsl2 (NHS like 2)
- Nipal3 (NIPA-like domain containing 3)
- Nudc (nudC nuclear distribution protein)
- Odf2 (outer dense fiber of sperm tails 2)
- Osbpl10 (oxysterol binding protein-like 10)
- Papss1 (3'-phosphoadenosine 5'-phosphosulfate synthase 1)
- Pde1b (phosphodiesterase 1B, Ca2+-calmodulin dependent)
- Pgr (progesterone receptor)
- Phtf2 (putative homeodomain transcription factor 2)
- Pithd1 (PITH (C-terminal proteasome-interacting domain of thioredoxin-like) domain containing 1)
- Pmepa1 (prostate transmembrane protein, androgen induced 1)
- Polr3k (polymerase (RNA) III (DNA directed) polypeptide K)
- Ppfia3 (protein tyrosine phosphatase, receptor type, f polypeptide (PTPRF), interacting protein (liprin), alpha 3)
- Ppp1r1b (protein phosphatase 1, regulatory inhibitor subunit 1B)
- Prss12 (serine protease 12 neurotrypsin (motopsin))
- Psmd11 (proteasome (prosome, macropain) 26S subunit, non-ATPase, 11)
- Psmd14 (proteasome (prosome, macropain) 26S subunit, non-ATPase, 14)
- Ptp4a3 (protein tyrosine phosphatase 4a3)
- Rcn2 (reticulocalbin 2)
- Rgs20 (regulator of G-protein signaling 20)
- Rnf130 (ring finger protein 130)
- Rnf24 (ring finger protein 24)
- Rrbp1 (ribosome binding protein 1)
- Scg3 (secretogranin III)
- Sdc2 (syndecan 2)
- Sh3gl3 (SH3-domain GRB2-like 3)
- Shoc2 (Shoc2, leucine rich repeat scaffold protein)
- Slc38a2 (solute carrier family 38, member 2)
- Slmap (sarcolemma associated protein)
- Snx9 (sorting nexin 9)
- Socs6 (suppressor of cytokine signaling 6)
- Stard10 (StAR related lipid transfer domain containing 10)
- Stt3b (STT3, subunit of the oligosaccharyltransferase complex, homolog B (S. cerevisiae))
- Svil (supervillin)
- Svip (small VCP/p97-interacting protein)
- Tbl1x (transducin beta like 1 X-linked)
- Tm9sf4 (transmembrane 9 superfamily member 4)
- Tmem121b (transmembrane protein 121B)
- Tmem151b (transmembrane protein 151B)
- Tmem158 (transmembrane protein 158)
- Tmem243 (transmembrane protein 243, mitochondrial)
- Tmod1 (tropomodulin 1)
- Tollip (toll interacting protein)
- Trpc1 (transient receptor potential cation channel, subfamily C, member 1)
- Ttc9 (tetratricopeptide repeat domain 9)
- Uap1 (UDP-N-acetylglucosamine pyrophosphorylase 1)
- Ufl1 (UFM1 specific ligase 1)
- Xiap (X-linked inhibitor of apoptosis)
- Zcchc14 (zinc finger, CCHC domain containing 14)
- Zfyve28 (zinc finger, FYVE domain containing 28)
- Zmiz2 (zinc finger, MIZ-type containing 2)
- Znrf1 (zinc and ring finger 1)

Down-regulated or lower (8):
Rasgrf1, Camk2n1, Dab1, Tcf4, Kctd16, Nxph1, Edil3, Plxna4
